Organism: Homo sapiens
Source: MSigDB 2026.2.Hs, GO cellular component

Members (53):
STX11, SNAP23, IL4I1, SCIMP, FYB2, ZAP70, RHOH, SNX27, PRF1, STXBP2, CACFD1, CD53, BCL10, HLA-DRB1, SKAP1, SCRIB, LGALS3, EZR, HAVCR2, PRKCQ, DLG1, NPTN, HLA-DRA, CARD11, PDCD6IP,
CRTAM, STOML2, GZMA, ITGAL, MYH9, CD6, ARHGDIA, LCK, STX7, VAMP8, CORO1A, PTPRJ, ATP2B1, ICAM1, CD28, VAV3, PRKAR1A, SOCS6, CD3E, CD37, CALHM6, CD81, GZMB, LAT, NEDD9,
DUSP3, ALCAM, CRACR2A

Set: GOCC_IMMUNOLOGICAL_SYNAPSE
immunological synapse
Exact source: GO:0001772
